RZZ complex
Mus musculus, Gene Ontology annotations

A kinetochore component required for both meiotic and mitotic spindle assembly checkpoints.

Identifier: GO:1990423
Synonyms: Rod-Zwilch-Zw10 complex
Parent terms: is a protein-containing complex; part of kinetochore
Aspect: cellular component
Evidence codes: IBA biological aspect of ancestor; IEA electronic annotation; ISO sequence orthology

Genes annotated directly (3):
- Kntc1 (kinetochore associated 1): part of, IBA; IEA; ISO
- Zw10 (zw10 kinetochore protein): part of, IBA; IEA; ISO
- Zwilch (zwilch kinetochore protein): part of, IEA; IBA; ISO
